EIF2S2
Homo sapiens, Harmonizome dataset Pathway Commons Protein-Protein Interactions

eukaryotic translation initiation factor 2, subunit 2 beta, 38kDa. Eukaryotic translation initiation factor 2 (EIF-2) functions in the early steps of protein synthesis by forming a ternary complex with GTP and initiator tRNA and binding to a 40S ribosomal subunit. EIF-2 is composed of three subunits, alpha, beta, and gamma, with the protein encoded by this gene representing the beta subunit. The beta subunit catalyzes the exchange of GDP for GTP, which recycles the EIF-2 complex for another round of initiation. [provided by RefSeq, Jul 2008] (NCBI Entrez Gene Database, 8894)

Link: http://www.ncbi.nlm.nih.gov/gene/8894
Set type: interacting protein
Association: protein-protein associations from low-throughput or high-throughput protein-protein interaction data
Measurement: association by data aggregation

Genes (1065):
CUL1, PCBP2, SUMF2, ATIC, THUMPD1, UPF2, SMARCE1, RBMX, USP39, MYH9, CNOT1, MED4, LRPPRC, TBL2, POP1, SMARCAD1, RAD18, ILF3, ETF1, CHD8, SF3B3, LSM14B, SNUPN, SMARCA2, PKN2,
LIN28B, MARK2, TRIM56, MRE11, S100A4, RTCB, AFG2B, CDC27, EIF3E, RPL8, EEFSEC, NOLC1, RTRAF, BCL7C, NSUN5, HNRNPH2, ANLN, HSPD1, PNO1, HSP90AB1, HSD17B10, BTAF1, RFC3, NTN1, KDM1A,
RACGAP1, RPS13, SERBP1, KIF11, DDX46, NR2C2, MOGS, TRA2B, TOR1B, TJP2, RPL27, MRPS9, RPL23A, PRDX3, DIAPH1, CCT3, CCDC124, HLTF, HNRNPK, ROCK2, TUBG1, ATRX, TTK, PICALM, ZCCHC3,
PSMC6, DIAPH3, HMGB3, SYNCRIP, XRCC5, RPP30, PRPF4, HARS2, ADNP, PAK4, POLR2I, EXOC7, RFC4, U2AF2, NBN, TOE1, C1QBP, G3BP1, CPSF2, MRPS12, CSE1L, DHRS2, UNC45A, RPLP0, LIMS1,
SDAD1, DYNC1H1, EIF3C, AURKA, WDR5, PDIA6, SMARCB1, EZR, GANAB, H2AX, MVP, GEMIN4, CCT5, SNW1, METTL13, RPL28, HNRNPA3, DNM1L, P4HB, RPUSD2, HNRNPUL2, LARP1B, CEP126, RPL23, EXOSC4,
POFUT1, HNRNPH3, TSLIG3A, RALY, COPA, TIA1, POLRMT, LSM3, APP, CSTF3, PNN, ELAVL1, DDX54, WIZ, CHD1, CWF19L1, PARP1, NIPBL, KIF4A, AQR, FIP1L1, ZBTB16, SCAF4, KIF27, GATAD2B,
SMU1, RPL26, RBBP7, EHHADH, CSTF2, NUCLEOLIN, KIF21A, RPL22, TAGLN2, LDLRAP1, UBL4A, XRN2, LSM6, TUBB, INTS12, LIN7C, AP2M1, RBM27, TUBGCP3, MRPS27, WAPL, TXNDC12, UBE2M, ENO1, MORF4L1,
RPL35, RPS12, DDX55, EEF1A1, COPG2, ARCN1, ATR, PLRG1, SRSF5, H1-0, HADHB, RPSA, UCHL5, SRRM1, NPLOC4, LRRC47, DNAJC13, TRMT2A, SEPTIN9, PRKCSH, TOR1A, CELF1, ORC3, SHOC2, NOP56,
GTF2E2, ZNF326, KHSRP, SRP54, HBS1L, COPS3, CDK3, CMAS, RPL21, NUDC, CHEK1, NOP16, NME2, BZW2, RBM39, KTI12, EIF3H, MRPL48, PTGES2, PKM, API5, RPS4X, ANAPC1, PTK2, TP53,
TRIM25, EHD4, YTHDF2, PPP2R1A, IMP3, NXF1, SNRPD2, DCTN1, RPS26, COPB2, AIMP2, RPS29, SF3B1, RPL31, RPL17, NR2F6, SEPTIN7, DDX56, RPS7, EPB41L1, TAF12, SNRPB2, ARF4, PBXIP1, RBM4,
RPL10A, VARS2, YWHAE, RPL36A, ACTB, ACTL6A, NAA38, TUBB3, PPP1R8, S100A10, RPL24, PRRC2A, HMGB2, MRM1, SQSTM1, ARF5, FASTKD2, LUC7L2, NOP53, MLH1, SYMPK, TUBA1C, PBRM1, FUBP3, CCT7,
SETX, MAP2K2, RPS15A, RBM26, PES1, MMS19, PARVB, HIBCH, IGF2BP2, EPB41L2, MCM3, ASCC3, MCM5, YBX3, DECR1, VPS33B, HTATSF1, PRKAG1, DIS3, HNRNPA2B1, CTTN, UNC119, EEF1B2, ZNF787, KARS1,
SRRT, EIF3L, CPSF6, BRD8, PCBP1, BLM, DDX3Y, CHERP, SPTBN1, YBX1, GNA14, INTS3, DSP, HIP1R, RBM14, RPS6KB2, SEC23B, AFG2A, EXOC1, SRSF6, LONP1, FANCI, VPS35, RPS8, YWHAQ,
NARS2, AIFM1, DHX9, NUDT21, SF3B4, APLP1, FUBP1, AURKB, CLP1, PGD, BABAM1, PPP2R1B, PRDX6, AHNAK, TRMT61A, HDGF, PFKM, CDC73, EIF3B, ABCF3, CKAP4, PDLIM7, PSMC1, APEX1, BRIX1,
MDN1, PPIA, PTBP3, SRSF7, SRSF1, PSMD13, EPB41, PUS7, TBL1XR1, NOC4L, GTF2I, TSG101, EIF3A, DNM2, SFPQ, RPA3, ETV6, PECR, HNRNPA0, CALR, SNRPA1, CAPZA1, FMR1, PA2G4, TRIM28,
ACLY, TKT, RPL19, PCF11, DPY30, EIF3M, EBNA1BP2, HEXA, LAD1, UBE2Q1, RPS19, EIF5, PSPC1, PARVA, EIF4H, PIK3R4, FASN, CDC16, ESF1, PAK1, TRMT112, SHROOM3, GTPBP10, KHDRBS1, MPHOSPH10,
ILF2, POLR3C, SOD2, POLR2H, SUB1, NCOR1, PGK1, DDX21, EIF2B3, CSK, USP10, KCTD12, RPL12, RUVBL1, SCYL2, H1-10, PSIP1, POLR2E, DIDO1, RPL26L1, LUC7L, SLC1A3, TSLIG3C, BTF3, LRWD1,
TRMT6, EXOSC10, ERP29, MARCKSL1, LARS1, CMBL, EPPK1, ASF1A, PSMC4, DMAP1, TCP1, PSMB4, POLR2B, DNAJC8, CCT4, VRK1, NARS1, GTF2E1, CDK9, INTS1, FXR1, HNRNPDL, ATP5F1D, HSP90AA1, ASF1B,
COPS6, EIF2S3, SNRPA, RPL13, COBLL1, MSH6, TUBB1, PIP4K2A, HSPA1L, MSN, RPA1, RAD50, CPSF4, RPS24, CLU, NOB1, PRDX4, RING1, NOA1, TUBB4B, H4C6, EIF2B1, SEH1L, DDX19A, DOCK1,
ADD3, WDR33, CNP, SYNE1, TSR1, EIF3D, TJP1, SMARCC2, GLB1, THRAP3, CHCHD1, CWC27, EXOC3, RECQL, USP7, NONO, HSPA1B, ARHGEF1, RNMT, TXNDC5, PEG3, SF3B5, LUC7L3, MAGED2, POLR2A,
RBM42, RPL38, RCC1, SMCHD1, UBA5, TFAM, PRPF40A, SRSF11, DHX15, ZFP91, EML4, CHD7, EIF3I, DNAJA1, LGALS3BP, DUS3L, MARS1, SMC3, IPO5, FBL, HNRNPA1, RPS28, RPS23, DNAH1, PDCD6,
CHD1L, CPT1A, YY1, SND1, CCNT1, HNRNPR, CPSF3, SF3A1, HSPB1, HEXIM2, LARP1, KIFBP, CAPRIN1, LMNA, GTPBP1, MAP4K4, RFC2, LSG1, SNRPD1, SNRNP200, RAMAC, HSDL2, FKBP10, RPS14, AP2B1,
NOP9, PUF60, FUS, GPKOW, TFB2M, H1-3, MATR3, ERH, POLDIP3, LIG3, PEG10, HS2ST1, RNF2, ARID1A, EIF4E, HNRNPLL, RPS4Y1, SGPL1, ZRANB2, FYTTD1, DDX39A, PFKP, RPL36, COPG1, FHOD1,
RPL5, ALYREF, PEF1, PRPF6, CFL1, CSNK1A1, BAZ1A, POLR1C, SPATS2L, GRSF1, DHX16, RBM17, TRIP12, LDHB, SOX15, SRP72, EIF2B2, GULP1, PLEC, ZC3H15, DCC, ARAP1, NCAPD2, SF3A3, IK,
CSNK2A1, RPN1, HNRNPD, NR2F2, FARP1, NUP37, BCLAF1, CCT6A, HIRA, TIAL1, CHD4, NACA, SRPRA, APBB1IP, PSMD3, UBE2N, MYBBP1A, KPNB1, TOP1, LSM2, ME2, CHD3, PDF, CNBP, TMPO,
ATM, NFATC2IP, RXRB, DRG1, RPS4Y2, DHX38, ARRB1, HARS1, MRPL22, TUBGCP2, VAT1, ERO1A, DYNC1LI2, RPS10, RMDN1, ATP5F1C, FERMT1, DDX41, RBBP5, POLR2C, MAP2K3, POGZ, ARFGEF2, TAOK1, TUFM,
HDLBP, RBM19, H1-2, PUS1, GTF3C4, MSI2, RPL32, POLE, MSH2, RPS6KA4, RAB11B, EIF3F, KPNA2, NIBAN2, GTF3C3, MPG, EPRS1, SRP14, SNRNP70, PELP1, TRIP13, GUF1, EIF2B4, DDX5, AP3B1,
PHGDH, MTDH, PLK1, RPS15, MTA2, AP2A1, XRCC6, C19orf53, TSN, EIF4A1, DPF2, TSLIG3B, G3BP2, SEC31B, MORF4L2, AIMP1, MGME1, RCOR1, POLR3D, TOX4, RFC5, DAZAP1, U2AF1, SNRNP40, GEMIN5,
EIF3G, PABPC1, SRSF2, NSUN4, SUPT5H, TFPI, SNRPD3, OLA1, SRSF4, SUMO2, CAND1, HMGA1, RARS1, TRIM29, RANGAP1, SMC2, DNAJC9, DCTN2, HDAC1, PSMB3, FN1, MBD3, AUH, TARDBP, PUM2,
RUVBL2, PSMD2, RPLP2, EIF2AK2, GTF3C1, HNRNPU, ILK, CPS1, SLC25A6, TRAP1, UBC, P4HA2, GTF2F2, ANXA1, IPO9, ASPH, ABCF1, RTCA, NELFB, DDX39B, ATP5PO, ACIN1, ESRP2, GRB7, CDC5L,
HSPA12A, UPF1, CCAR1, NUP155, ACTR2, PLOD1, GCN1, DBR1, TLE1, TUBA4A, SNRPC, KIF2C, MRPL11, DEPDC7, MRPS2, STRBP, HSPA9, EIF3K, SRSF9, DDX50, PLEKHM1, KIF2A, SSBP1, MRPS18B, NSUN2,
SMARCA5, PABPC4, SREK1, USP48, YWHAB, WDR6, HNRNPH1, IGF2BP1, RPN2, PTBP1, HKDC1, TWF1, UHRF1, TAF15, MPO, U2SURP, NSF, CDK1, EXOC4, PKP3, RPP38, CPNE3, RSL1D1, HSPA8, DHX8,
HNRNPM, RPL18, CDC23, SMURF2, BYSL, RPL4, EXOC5, RPS6, COPB1, SNRPE, MRPS23, ABT1, DDX1, EIF2A, SMC1A, DDX42, THOC2, HDAC2, HNRNPC, ANXA7, EMG1, XPO6, CSDE1, SRSF3, PAXIP1,
GRWD1, LSM14A, EEF1E1, METAP2, RPL15, IGF2BP3, UBA52, PWP1, TRUB1, EHD1, STAU1, HEXIM1, RAD21, EFTUD2, SRP9, CCDC59, CDK12, SUZ12, ABHD10, CCT8, CDKN2AIP, ZNF638, CLPB, PSMD12, CCDC90B,
AGO1, SMARCD1, EIF5B, PRPF31, HNRNPL, SRRM2, WDR18, DOCK2, P3H1, CCNB1, BUB1, NDC80, NUP153, PRKDC, KPNA1, GAR1, RPS11, RASAL3, PSMC3, RFC1, PPP1R10, ERI1, PRPF8, RPS25, GTPBP4,
AP1B1, TMEM214, PSMD1, BUD23, TARS2, RANBP2, HMGB1, RPS18, MLKL, IARS1, HSP90B1, TSLIG2, HELLS, EWSR1, RPS27, DDX17, NCK1, DDX18, NME1, DTYMK, AKAP8, PARP4, SMARCC1, EIF4G2, MAPK1,
SRP19, RBM3, ALDOA, CPSF7, EXOSC6, UBAP2L, NCOR2, BUB1B, CSNK2B, BZW1, MARCKS, SMARCAL1, PSMC5, TLN1, RAE1, ASCC2, PDIA4, GATAD2A, EIF4G1, PRKCI, H3-3A, IQGAP1, PSMD11, CAVIN1, STRAP,
ORC2, IMPDH2, HYOU1, RPS17, CRMP1, H1-4, RBM45, ZC3HAV1, SSB, DDX23, RIF1, POP4, MRPL40, LYZ, RPA2, RPL37, POP5, EIF4A3, VIM, ACTR1A, EXOSC5, HNF4A, MTREX, ADD1, RPS21,
HNRNPF, SMN2, NMT1, RPS3A, SLIRP, CTNNA1, MICU1, RPS9, SART1, FGFBP1, FEN1, PPP1CA, HADHA, CKAP5, PURA, GSDME, HSPA5, SRP68, DDX6, BUB3, RPL3, HNRNPAB, RPL27A, ENAH, LARP4B,
RRP12, SUMO3, TUBA3E, NUF2, OXSR1, SPTAN1, YTHDC2, RPS3, CENPV, VASP, NAXE, ANXA5, NELFCD, CALM1, PRMT1, NCAPH, ARHGEF2, SUPV3L1, MAP4, CTNND1, KMT2D, EIF4B, DDX47, INTS13, SMC4,
EPS8L2, RBM12, RBM10, POLR3A, SF3B2, EXOC2, GSPT1, NFIC, PSMC2, ZC3H4, MYO15B, CPSF1, EIF2B5, TAF1, RPS2, HSD17B4, COPS5, LRRC59, CAPG, DARS1, EIF4E3, PRPF19, STAG1, DDX3X, NRF1,
ACOT9, SUGT1, GTF2B, NCAPG, METTL1, DDX19B, LSM7, H1-5, BLZF1, TAF9, CTSD, CCT2, RIOK1, LRRC40, A1CF, PDCD6IP, EIF5A2, YWHAZ, THOC1, ANXA2, CIRBP, EIF2S1, MAP2K7, NACC1, BCAS2,
RPL7A, QARS, METTL16, RPL10, HACD3, POLD1, LDHA, DKC1, LSM1, RBM15, GTF3C2, PABPN1, MAD1L1, PRP4K, NELFA
